Set: Calcium Ion Transport (GO:0006816)
Species: Homo sapiens
Database: Enrichr library GO Biological Process 2026
Set type: genes annotated to a Gene Ontology biological process
Resource: http://www.geneontology.org/

Genes (150):
- TRPV4 (transient receptor potential cation channel subfamily V member 4)
- GRIN1 (glutamate ionotropic receptor NMDA type subunit 1)
- TRPC3 (transient receptor potential cation channel subfamily C member 3)
- TRPM2 (transient receptor potential cation channel subfamily M member 2)
- RYR2 (ryanodine receptor 2)
- ATP2B2 (ATPase plasma membrane Ca2+ transporting 2)
- P2RX3 (purinergic receptor P2X 3)
- TRPC1 (transient receptor potential cation channel subfamily C member 1)
- LETM1 (leucine zipper and EF-hand containing transmembrane protein 1)
- HTR3E (5-hydroxytryptamine receptor 3E)
- HTR3C (5-hydroxytryptamine receptor 3C)
- TRPM8 (transient receptor potential cation channel subfamily M member 8)
- CACNG7 (calcium voltage-gated channel auxiliary subunit gamma 7)
- CNGA2 (cyclic nucleotide gated channel subunit alpha 2)
- CACNG1 (calcium voltage-gated channel auxiliary subunit gamma 1)
- STIMATE (STIM activating enhancer)
- CHRNA7 (cholinergic receptor nicotinic alpha 7 subunit)
- ATP2A1 (ATPase sarcoplasmic/endoplasmic reticulum Ca2+ transporting 1)
- RAMP3 (receptor activity modifying protein 3)
- CACNA2D4 (calcium voltage-gated channel auxiliary subunit alpha2delta 4)
- PKD1L3 (polycystin 1 like 3, transient receptor potential channel interacting)
- STIM2 (stromal interaction molecule 2)
- P2RX1 (purinergic receptor P2X 1)
- FYN (FYN proto-oncogene, Src family tyrosine kinase)
- P2RX6 (purinergic receptor P2X 6)
- CHRFAM7A (CHRNA7 (exons 5-10) and FAM7A (exons A-E) fusion)
- CDH23 (cadherin related 23)
- TRPM1 (transient receptor potential cation channel subfamily M member 1)
- CAMK2A (calcium/calmodulin dependent protein kinase II alpha)
- CHRNA1 (cholinergic receptor nicotinic alpha 1 subunit)
- SLC24A2 (solute carrier family 24 member 2)
- CACNG6 (calcium voltage-gated channel auxiliary subunit gamma 6)
- NALCN (sodium leak channel, non-selective)
- TRPM7 (transient receptor potential cation channel subfamily M member 7)
- ATP2A2 (ATPase sarcoplasmic/endoplasmic reticulum Ca2+ transporting 2)
- TRPM6 (transient receptor potential cation channel subfamily M member 6)
- HTR3D (5-hydroxytryptamine receptor 3D)
- CRACR2A (calcium release activated channel regulator 2A)
- CACNG8 (calcium voltage-gated channel auxiliary subunit gamma 8)
- ORAI3 (ORAI calcium release-activated calcium modulator 3)
- TRPV5 (transient receptor potential cation channel subfamily V member 5)
- SLC3A2 (solute carrier family 3 member 2)
- SELENOK (selenoprotein K)
- ANXA6 (annexin A6)
- STIM1 (stromal interaction molecule 1)
- CHRNA5 (cholinergic receptor nicotinic alpha 5 subunit)
- MCUR1 (mitochondrial calcium uniporter regulator 1)
- SRL (sarcalumenin)
- CCL3 (C-C motif chemokine ligand 3)
- TRPM5 (transient receptor potential cation channel subfamily M member 5)
- CATSPER1 (cation channel sperm associated 1)
- TRPC7 (transient receptor potential cation channel subfamily C member 7)
- TRPC5 (transient receptor potential cation channel subfamily C member 5)
- CACNA2D2 (calcium voltage-gated channel auxiliary subunit alpha2delta 2)
- MCOLN2 (mucolipin TRP cation channel 2)
- CSN2 (casein beta)
- TRPV2 (transient receptor potential cation channel subfamily V member 2)
- CHRNA10 (cholinergic receptor nicotinic alpha 10 subunit)
- CATSPER2 (cation channel sperm associated 2)
- PANX1 (pannexin 1)
- ANK2 (ankyrin 2)
- SLC24A1 (solute carrier family 24 member 1)
- CCL5 (C-C motif chemokine ligand 5)
- CACNA2D3 (calcium voltage-gated channel auxiliary subunit alpha2delta 3)
- MCOLN1 (mucolipin TRP cation channel 1)
- CAV1 (caveolin 1)
- ANO6 (anoctamin 6)
- CHRNB4 (cholinergic receptor nicotinic beta 4 subunit)
- TMCO1 (transmembrane and coiled-coil domains 1)
- ITGAV (integrin subunit alpha V)
- TRPC4AP (transient receptor potential cation channel subfamily C member 4 associated protein)
- GRIN2A (glutamate ionotropic receptor NMDA type subunit 2A)
- SLC8A1 (solute carrier family 8 member A1)
- CACNB3 (calcium voltage-gated channel auxiliary subunit beta 3)
- CNGB1 (cyclic nucleotide gated channel subunit beta 1)
- CCL8 (C-C motif chemokine ligand 8)
- TRPV6 (transient receptor potential cation channel subfamily V member 6)
- MCOLN3 (mucolipin TRP cation channel 3)
- ATP2A3 (ATPase sarcoplasmic/endoplasmic reticulum Ca2+ transporting 3)
- CHRNB1 (cholinergic receptor nicotinic beta 1 subunit)
- RYR1 (ryanodine receptor 1)
- CALCRL (calcitonin receptor like receptor)
- RYR3 (ryanodine receptor 3)
- CYP27B1 (cytochrome P450 family 27 subfamily B member 1)
- TRPA1 (transient receptor potential cation channel subfamily A member 1)
- TPT1 (tumor protein, translationally-controlled 1)
- TRPV3 (transient receptor potential cation channel subfamily V member 3)
- ORAI2 (ORAI calcium release-activated calcium modulator 2)
- CNGA1 (cyclic nucleotide gated channel subunit alpha 1)
- ASPH (aspartate beta-hydroxylase)
- CHRNA6 (cholinergic receptor nicotinic alpha 6 subunit)
- P2RX4 (purinergic receptor P2X 4)
- P2RX2 (purinergic receptor P2X 2)
- CHRNA4 (cholinergic receptor nicotinic alpha 4 subunit)
- ATP2B4 (ATPase plasma membrane Ca2+ transporting 4)
- P2RX5 (purinergic receptor P2X 5)
- CHRNA9 (cholinergic receptor nicotinic alpha 9 subunit)
- CCR1 (C-C motif chemokine receptor 1)
- CNGA4 (cyclic nucleotide gated channel subunit alpha 4)
- CACNB2 (calcium voltage-gated channel auxiliary subunit beta 2)
- CACNA1H (calcium voltage-gated channel subunit alpha1 H)
- CACNB1 (calcium voltage-gated channel auxiliary subunit beta 1)
- CALHM2 (calcium homeostasis modulator family member 2)
- TRPC4 (transient receptor potential cation channel subfamily C member 4)
- MICU1 (mitochondrial calcium uptake 1)
- CRACR2B (calcium release activated channel regulator 2B)
- ATP2C2 (ATPase secretory pathway Ca2+ transporting 2)
- ATP2C1 (ATPase secretory pathway Ca2+ transporting 1)
- CACNA1C (calcium voltage-gated channel subunit alpha1 C)
- CACNB4 (calcium voltage-gated channel auxiliary subunit beta 4)
- PKD2 (polycystin 2, transient receptor potential cation channel)
- CACNA1G (calcium voltage-gated channel subunit alpha1 G)
- PKD1 (polycystin 1, transient receptor potential channel interacting)
- GAS6 (growth arrest specific 6)
- CACNA2D1 (calcium voltage-gated channel auxiliary subunit alpha2delta 1)
- SLC8A3 (solute carrier family 8 member A3)
- TRPC6 (transient receptor potential cation channel subfamily C member 6)
- GHITM (growth hormone inducible transmembrane protein)
- CHRNB3 (cholinergic receptor nicotinic beta 3 subunit)
- KCNN4 (potassium calcium-activated channel subfamily N member 4)
- P2RX7 (purinergic receptor P2X 7)
- ORAI1 (ORAI calcium release-activated calcium modulator 1)
- CACNA1S (calcium voltage-gated channel subunit alpha1 S)
- SLC24A4 (solute carrier family 24 member 4)
- TRPM3 (transient receptor potential cation channel subfamily M member 3)
- CCR5 (C-C motif chemokine receptor 5)
- HTR3B (5-hydroxytryptamine receptor 3B)
- CHRNG (cholinergic receptor nicotinic gamma subunit)
- SLC8B1 (solute carrier family 8 member B1)
- TRPM4 (transient receptor potential cation channel subfamily M member 4)
- CHRND (cholinergic receptor nicotinic delta subunit)
- CACNA1D (calcium voltage-gated channel subunit alpha1 D)
- CHRNA2 (cholinergic receptor nicotinic alpha 2 subunit)
- CHRNB2 (cholinergic receptor nicotinic beta 2 subunit)
- CHRNE (cholinergic receptor nicotinic epsilon subunit)
- SLC24A5 (solute carrier family 24 member 5)
- TRPV1 (transient receptor potential cation channel subfamily V member 1)
- MS4A1 (membrane spanning 4-domains A1)
- CACNA1A (calcium voltage-gated channel subunit alpha1 A)
- GRIN3A (glutamate ionotropic receptor NMDA type subunit 3A)
- RAMP2 (receptor activity modifying protein 2)
- ITPR1 (inositol 1,4,5-trisphosphate receptor type 1)
- TMEM165 (transmembrane protein 165)
- CHRNA3 (cholinergic receptor nicotinic alpha 3 subunit)
- SLC8A2 (solute carrier family 8 member A2)
- HTR3A (5-hydroxytryptamine receptor 3A)
- CACNG3 (calcium voltage-gated channel auxiliary subunit gamma 3)
- SLN (sarcolipin)
- SLC24A3 (solute carrier family 24 member 3)
- RAMP1 (receptor activity modifying protein 1)
